thiol-dependent ubiquitin-specific protease activity (GO:0004843)
Danio rerio, FishEnrichr library GO Molecular Function 2018

Set type: genes annotated to a Gene Ontology molecular function

Genes (44):
usp40, usp46, uchl3, tnfaip3, usp13, usp30, otud5a, usp44, usp37, stambpb, josd1, usp28, bap1, stambpl1, usp47, uchl1, cyldl, otub1a, psmd14, usp25, usp18, atxn3, otub1b, usp16, usp32,
mysm1, otud7b, zranb1b, usp12a, cyld2, otulina, ankzf1, brcc3, si:dkey-37f18, uchl5, usp8, zranb1a, stambpa, otulinb, usp33, cyld, usp7, yod1, josd2
